# Propionyl-CoA catabolism

Organism: Homo sapiens
Source: miEAA, miRPathDB Reactome mature

microRNAs (3):
hsa-miR-615-3p, hsa-miR-155-5p, hsa-miR-455-5p
